Organism: Pseudomonas aeruginosa PAO1
Source: Gene Ontology annotations
Aspect: molecular function
Evidence codes: IBA biological aspect of ancestor; IDA direct assay; IEA electronic annotation; ISS sequence or structural similarity

Genes annotated directly (2):
- prpB: enables, IEA
- aceA: enables, IDA PMID:17319879; IEA; ISS; IBA

GO term: isocitrate lyase activity
Catalysis of the reaction: isocitrate = glyoxylate + succinate.
Identifier: GO:0004451
Parent terms: is a oxo-acid-lyase activity
